# CCR10 chemokine receptor binding (GO:0031735)

Organism: Mus musculus
Source: miEAA, GO Annotations indirect mature

microRNAs (2):
mmu-miR-122-5p, mmu-miR-186-5p
